# METTL12

Organism: Homo sapiens
Source: miEAA, miRTarBase mature

microRNAs (10):
hsa-miR-5004-3p hsa-miR-4320 hsa-miR-6858-5p hsa-miR-526b-5p hsa-miR-4689 hsa-miR-4751 hsa-miR-3915 hsa-miR-5004-5p hsa-miR-1224-5p hsa-miR-1197
